Organism: Schizosaccharomyces pombe
Source: Gene Ontology annotations
Aspect: molecular function
Evidence codes: NAS non-traceable author statement

Genes annotated directly (1):
- sib1 (ferrichrome synthetase Sib1): enables, NAS

Further genes annotated to more specific terms (1):
- gsa1 (glutathione synthetase large and small subunit Gsa1)

GO term: non-ribosomal peptide synthetase activity
Catalysis of a multistep reaction that produce non-ribosomal peptides. The key chain-building reaction, a C-N bond-forming reaction, involves the generation of the characteristic peptide bond by nucleophilic attack of the amino group of an amino-acyl donor unit covalently bound to a downstream peptidyl carrier protein module (amino acyl-S-PCP) on the acyl group of an upstream electrophilic acyl- or peptidyl acyl-S-PCP chain, catalyzed by a condensation (C) domain. Supplementing these core chain-elongation domains are variable numbers of auxiliary domains that are responsible for modification of the growing polypeptide chain by a small set of iterated reactions including epimerization, N-methylation, and heterocyclization.
Identifier: GO:1904091
Synonyms: peptidyl carrier protein activity involved in nonribosomal peptide biosynthesis; peptidyl carrier protein activity involved in nonribosomal peptide biosynthetic process
Parent terms: is a catalytic activity
Child terms with annotated genes: glutathione synthase activity (1)
